Organism: Candidozyma auris
Source: Gene Ontology annotations
Aspect: molecular function
Evidence codes: IEA electronic annotation

Genes annotated directly: enables, IEA (20):
B9J08_002124, CJI97_004448, CJI97_002637, B9J08_001877, CJI97_004486, B9J08_001243, CJI97_005005, B9J08_005188, CJI97_004419, CJI97_002368, CJI97_000547, CJI97_003369, B9J08_001706, CJI97_001363, CJI97_005447, B9J08_004423, CJI97_003190, CJI97_002532, CJI97_001749, B9J08_004356

GO term: translation initiation factor activity
Functions in the initiation of ribosome-mediated translation of mRNA into a polypeptide.
Identifier: GO:0003743
Parent terms: is a translation factor activity
